Set: positive regulation of myelination
Species: Homo sapiens
Database: Harmonizome dataset GO Biological Process Annotations 2023
Description: Any process that activates or increases the frequency, rate or extent of the formation of a myelin sheath around nerve axons. (Gene Ontology, GO_0031643)
Link: http://amigo.geneontology.org/amigo/term/GO_0031643
Set type: biological process
Association: gene-biological process associations from curated gene annotations
Measurement: association by literature curation

Genes (12):
CST7, DICER1, EGR2, ITGAX, MYRF, NCMAP, NRDC, PARD3, RNF10, TENM4, TNFRSF1B, TPPP
